Organism: Mus musculus
Source: Alliance of Genome Resources disease annotations
Evidence codes: IEA electronic annotation

Associated genes (1):
- Col2a1 (collagen, type II, alpha 1): implicated via orthology, IEA based on COL2A1 (Hsa)

Disease: Torrance type platyspondylic dysplasia
An osteochondrodysplasia characterized by decreased ossification of the skull base, disc-like platyspondyly, short thin ribs, hypoplastic pelvis with wide sacrosciatic notches and flat acetabular roof, and short tubular long bones with metaphyseal cupping that has material basis in heterozygous mutation in the COL2A1 gene on chromosome 12q13.11.
Identifier: DOID:0111508
Synonyms: lethal short-limbed platyspondylic dwarfism, Torrance type; lethal skeletal dysplasia; Platyspondylic Chondrodysplasia, Torrance-Luton Type; platyspondylic dysplasia, Torrance-Luton type; Platyspondylic Lethal Skeletal Dysplasia, Torrance Type; Platyspondylic Skeletal Dysplasia, Torrance Type
Parent terms: is a thanatophoric dysplasia
